Organism: Danio rerio
Source: Gene Ontology annotations
Aspect: biological process
Evidence codes: IBA biological aspect of ancestor

Genes annotated directly (3):
- tlr4bb (toll-like receptor 4b, duplicate b): involved in, IBA
- tlr4ba (toll-like receptor 4b, duplicate a): involved in, IBA
- tlr4al (toll-like receptor 4a, like): involved in, IBA

GO term: detection of lipopolysaccharide
The series of events in which a lipopolysaccharide stimulus is received by a cell and converted into a molecular signal. Lipopolysaccharide is a major component of the cell wall of gram-negative bacteria.
Identifier: GO:0032497
Synonyms: detection of LPS
Parent terms: is a detection of molecule of bacterial origin; is a response to lipopolysaccharide
